Organism: Homo sapiens
Source: Harmonizome dataset TISSUES Curated Tissue Protein Expression Evidence Scores
Set type: tissue
Association: protein-tissue associations by integrating evidence from manual literature curation
Measurement: association by literature curation

Genes (695):
LARP6, PDE4DIP, NEU3, HJV, FEM1C, EIF4A2, USP45, MYH4, SYNE1, ATP6V1G2, NR3C1, GSTM4, STRBP, PSMG2, CDC123, BAZ2B, CASQ1, PRADC1, UCP2, RAP1B, TGIF1, MYPN, TCAP, TAFAZZIN, ACTA2,
MAP2K6, SGF29, RYR3, NEUROD1, PRPS2, ATP5MK, KCTD20, B4GALT2, SMYD1, REXO2, BBS9, TMX3, HESX1, MMP9, ITGB1BP2, FRG1, CLPX, NGDN, RCAN3, HAUS1, MTMR6, XIRP2, TP63, CUTC, PLXNA3,
SOCS3, AARS1, P3H2, NGRN, ARHGAP1, IGFBP6, AATF, CHMP2A, SEC11A, USE1, CALML6, NRAS, ARHGAP24, ANKRD23, TVP23B, PPDPFL, ZNF581, P2RX6, MUSTN1, CECR2, PRKN, FLNB, DCAF5, TNNC1, DOCK5,
LEPROT, MYOM3, PKIA, NSMCE2, BCL7C, ZNF114, PLGLB2, FGG, CXCL6, COQ3, GSTO2, STAC3, MYF5, SPTB, PALS1, HMGCL, TMED10, GAS2, FHL1, MPC1, CCDC85B, CACNB1, HTN3, PTPN21, PKM,
BCL7A, SMN1, BAD, FAM13A, COQ10A, SLC41A1, LMOD2, POPDC3, MYL1, ACOT12, DAG1, ACADSB, LLPH, CD247, PTP4A3, MAP3K4, PCNA, TMOD4, COX7C, TIMM44, TLN2, PPP1R3A, RAPH1, NSMCE3, RABGGTB,
TTN, CRNN, PSMB5, ARSJ, DHRS4, CCN5, MAPK6, BZW2, PRMT2, PHKG1, ALB, HADHB, TXLNB, MKLN1, ACP1, DTNB, LCMT1, NFIA, ZNF695, MCTS1, TNKS2, CASQ2, ACTN2, PLGLB1, ELOVL5,
GYG1, MSTN, BPIFA1, TIMM17A, UBR7, STX4, MAGED2, GALNT16, SNAP25, RADX, DEPDC1, NIFK, TNNI2, PDLIM3, KCNJ12, TNNI1, RBM8A, BCL6, CDCA2, SLC19A2, ATP2B1, LAMC2, TMEM230, CMBL, NR4A3,
ACO2, MYBPC1, COX18, RNF144B, TACC1, GOSR2, TNMD, GPR162, PCGF5, IGFBP5, GPSM1, ATP5F1C, ECH1, MECP2, ENO3, SLC24A3, QSOX1, ETFRF1, MYOD1, ACTR1A, BPIFB1, RBM14, PDE7A, SERPINB4, GJC2,
AQP7, CHRNA10, FOXO3, CSRP3, GCSH, KHSRP, TACC2, ANKRD2, LDB3, CDH15, PDZD11, HSPB6, MAPK12, CALM1, CALM3, CRYAB, MRPL37, PXDN, BLVRA, FBXO32, MIER1, THRSP, CACNA1S, NSA2, COX7A1,
RASIP1, RILP, XPO4, NCAM1, SHISA4, PSMC5, POLR3GL, PWP1, PREX2, MRPL49, RPS6KA3, PRKAA2, IGFN1, IFRD2, SORBS1, ETFA, MYH3, CCDC80, VAMP1, NEURL2, CD47, FBP2, DES, HBB, EIF3B,
NUDT6, MYH8, HTN1, ZFYVE28, ART1, H2AZ1, NFATC4, MIR1273D, BKGD, MCL1, SCYL2, UROD, MEMO1, MYBPH, ASB10, MYH7, JSRP1, NGEF, EIF3J, NDUFA6, RPP38, FHL3, POM121C, HK2, MYOZ2,
TUBA8, GAMT, SYPL2, MYL6B, PPM1G, MS4A6A, TM9SF3, PPA2, NR1D1, PSMA6, HSPG2, SLC44A1, GRB10, ATP6V1G1, TMEM150A, FSD1, TNNC2, POLR2C, CXCL13, ZC3H7A, UBFD1, MRRF, NR1H2, ARHGAP29, TRDN,
RPL4, MRPL28, C4BPB, MYOG, CIART, SCHIP1, PARP8, NFU1, RB1CC1, TMEM101, AP4B1, SGCD, VGLL2, IGFBP4, CA3, HSPB1, RAB34, GDF15, NEDD8, ATP8A1, VIT, FKBP3, SGCZ, SEH1L, CLPP,
HNRNPC, EHHADH, ART3, MYOT, FCHO2, PRRT3, PSME4, GCN1, SSPN, SF3B3, DYNLT1, RILPL1, CMSS1, FILIP1L, HEXIM2, POU6F1, RBMXL1, TCF12, NDUFA9, EIF6, DYRK3, PDE5A, SNRPA1, KCNIP2, TRAPPC3,
CACYBP, APOBEC2, DOK5, MAP2K7, SMIM20, ALPL, RORC, ATAD3B, MYL4, SLC36A4, ZNF12, TPM3, POLR1H, ALPK2, CCT7, COX6B1, FYCO1, NNT, TMEM119, DNAJB11, SLC25A25, PALMD, MYO18B, FOXO1, NARF,
PARVB, DGKZ, COLQ, SRL, VEGFB, DNMBP, C18orf32, TMEM52, CD63, RRAD, SLIRP, FHL2, HAX1, SLC25A26, SERPINB6, ZNF106, MMADHC, DUSP13B, BPNT1, CAV3, AJAP1, PGM1, PRKAG3, POM121, MEF2A,
TP53BP1, TNNT1, CYSTM1, SFRP4, TXN2, VDAC1, ZNF211, EIF1AD, MYOM2, MFAP5, ORM2, CGRRF1, SDHC, RGS1, PTK2, LSMEM1, ANGPTL3, ATP2A1, DNAJC2, VIM, SPRR3, SS18, PATL1, SH3BGR, INMT,
ADHFE1, SCARB1, SSX2, DOK4, BIN1, LCOR, MYL12A, PISD, IDI2, CPB2, DDX24, CNMD, ING3, ZNF429, SSX2B, TMEM91, DNTTIP1, AKAP13, SLC2A3, MYH1, DCLRE1C, SCN1B, FLII, HADH, TGM3,
HELQ, RTN4, SRPK3, CACNG1, CELF1, UTP11, PPP1CC, MYL3, TSPAN31, TPR, PFKFB3, TRIM63, MYF6, ANK1, ACTR2, TEX2, HRC, FOXF1, ANO5, PCMTD1, ATP2B2, MRPS7, UBE2D1, SLC2A4RG, SUCLG1,
MAP4K3, CCL8, NAE1, RNF41, KLHL41, CYB5D2, NTRK1, S100A8, POU5F1, TNNT3, FABP3, MYH13, FMO2, MYOM1, ABCA10, APOA1, DFFA, ABCC5, MRPL46, PPP2R3C, SGCA, DYSF, MYLK2, YAF2, SMPX,
MB, ESRRG, PTPRU, SCN4A, ZBED8, TUT7, MYBPC2, ACTA1, FUNDC2, ANXA3, NMD3, USP6, SPDL1, SCN7A, ATRAID, SP7, TRIM7, YIPF2, ASB12, KCNA4, CTC1, SLC16A12, FOXD4, XIRP1, SGCB,
ITGB3, MIPOL1, ATP1B4, NPEPPS, GSTZ1, DHRS7, NDUFA5, NRAP, CD99L2, SSX1, CHKB, MIF4GD, NR4A1, UBA6, USO1, INO80C, UBE4B, UCP3, TPI1, CLTCL1, TCEA3, ZNF471, CLDN10, SSU72, LIN7C,
SLFN11, CDH11, GSTA4, TBX1, PPP1R1C, LRRFIP2, CNOT1, TGS1, SERPINB3, SSB, APOA2, MYL2, HACD1, AMOTL1, RYR1, BROX, EIF3K, PDCD6IP, NCOA1, SYTL3, TXLNA, MCCC1, MID1IP1, ITGA7, ITGB1,
MEF2C, SLC25A3, TRIM55, HAUS3, PANK1, SLC4A7, KCNA3, ZNF628, C9orf78, MCM3, SLC4A4, PPARGC1A, TRIM5, NECAB3, CLCN4, ZCCHC2, HOXB5, COQ8A, CCL7, MPHOSPH6, VLDLR, PAMR1, PIK3R1, SH3GLB1, COL19A1,
EYA4, ITGB6, YTHDF3, GGCT, ERAP2, CAMK2B, COPS2, SELENOW, KTN1, PRRC1, BCL2L2, ITM2C, TMEM187, SH3GLB2, RPP30, RPL36AL, PHTF2, SDHD, NRP1, STC2, MYO10, PDE11A, FEM1A, COX4I1, FLNC,
PMM1, ETAA1, CFL2, XPO5, SFPQ, CMYA5, SLN, NFATC3, UCK2, EXOC4, SPTBN1, YIPF7, HDLBP, IRS1, BCL7B, MAMSTR, MDM2, RBM4, SYNPO2, LMOD3, FAM50A, FNIP1, SLC7A2, ANKRD1, PPP2CA,
PSMD2, APOC2, SYNM, DKK1, CNST, APOBEC1, CD36, PLA2G4C, ALKBH1, RBMX, PLD1, C16orf89, MSS51, CRHR2, TPD52L1, SSX3, KALRN, PLXNA2, TATDN1, SMN2, CFHR1, APCS, MYH2, ADSL, CCDC28B,
AK1, STC1, CCT8, PLXNA1, NOS1, SNTB1, NPTX1, SHOX, RNF13, ARG1, CALM2, SYNPO, UGP2, MLF1, ANXA2, XYLT2, ASB5, DBNDD2, SH3D19, SLC31A1

Gene set: skeletal muscle
A usually voluntary muscle made up of elongated, multinucleated, transversely striated muscle fibers, having principally bony attachments. (BRENDA Tissue and Enzyme Source Ontology, BTO_0001103)
